Relations of Homo sapiens UBA7 in MSigDB transcription factor motif sets, through Pathway Commons

UBA7 has its expression controlled by IRF7; IRF8; STAT1; STAT2.